# positive regulation of peptidase activity

Organism: Homo sapiens
Source: Harmonizome dataset GO Biological Process Annotations 2015
Set type: biological process

Any process that increases the frequency, rate or extent of peptidase activity, the hydrolysis of peptide bonds within proteins. (Gene Ontology, GO_0010952)

Genes (144):
ACER2 ACVR1C ADRM1 AIFM1 AIM2 AKIRIN2 ALOX12 ANP32B APAF1 APP ARL6IP5 ASPH BAD BAK1 BAX BCAP31 BCL10 BCL2L10 BCL2L11 BCL2L13 BEX3 BID BOK CARD8 CASP1
CASP10 CASP14 CASP2 CASP3 CASP7 CASP8 CASP8AP2 CASP9 CAV1 CCK CCN1 CCN2 CDKN1B CFLAR CIDEB CLPX COA8 COL4A3 CR1 CRADD CTSH CYCS CYFIP2 DAP DAPK1
DDX3X DIABLO DLC1 EGLN3 EIF2AK3 F2R F3 FADD FAM162A FAS FASLG FBLN1 FIS1 FN1 FOXL2 GPER1 GSN HIP1 HMGB1 HSPD1 HSPE1 HTRA2 IFI16 IFI27 IFT57
IL24 JAK2 LCK MAP3K5 MAPK12 MAPK9 MEFV MEN1 MMP14 MTCH1 MUL1 MYC NDUFA13 NEK5 NKX3-1 NLRC4 NLRP1 NLRP12 NLRP2 NLRP3 NOD1 NODAL P2RX1 PCOLCE PCOLCE2
PDCD2 PDCD5 PDCD6 PERP PICALM PIDD1 PINK1 PMAIP1 PML PPARG PPM1F PRELID1 PSMD14 PSME1 PSME3 PSME4 PYCARD RACK1 REST RIPK1 ROBO1 RPS27L S100A8 S100A9 SENP1
SERPINB3 SFRP2 SIRT1 SMAD3 SNCA SOX7 TBC1D10A TFAP4 TNF TNFRSF10A TNFRSF10B TNFSF10 TNFSF15 TRADD TRAF2 UACA VCP WNT3A XDH

Link: http://amigo.geneontology.org/amigo/term/GO:0010952
